Organism: Xenopus laevis
Source: Gene Ontology annotations
Aspect: biological process
Evidence codes: IEA electronic annotation; IMP mutant phenotype

Genes annotated directly (2):
- amh.S (anti-Mullerian hormone S homeolog): acts upstream of or within, IEA
- irx5.L (iroquois homeobox 5 L homeolog): acts upstream of or within, IMP PMID:22581230

Further genes annotated to more specific terms (4):
- dmrt1.L (doublesex and mab-3 related transcription factor 1 L homeolog)
- fgf9.S (fibroblast growth factor 9 S homeolog)
- fzd4.S (frizzled class receptor 4 S homeolog)
- tcf21.L (transcription factor 21 L homeolog)

GO term: gonad development
The process whose specific outcome is the progression of the gonad over time, from its formation to the mature structure. The gonad is an animal organ that produces gametes; in some species it also produces hormones.
Identifier: GO:0008406
Synonyms: gonadogenesis
Parent terms: is a animal organ development; is a reproductive structure development; part of development of primary sexual characteristics
Child terms with annotated genes: male gonad development (3); female gonad development (1)
